NET1 (Saccharomyces cerevisiae): relations recorded in curated interaction databases

NET1 interacts with AZF1 (IntAct) [PMID 21179020]; CCR4 (BioGRID) [PMID 29158339]; DSN1 (BioGRID) [PMID 21107429]; FPR2 (IntAct) [PMID 21179020]; FPR3 (IntAct) [PMID 21179020]; GDE1 (IntAct/BioGRID) [PMID 16554755]; HAP2 (IntAct) [PMID 21179020]; MCM5 (IntAct) [PMID 21179020]; NAB2 (BioGRID) [PMID 19840948]; NAF1 (BioGRID) [PMID 15798213]; RAD53 (BioGRID) [PMID 17130285]; RPS17A (IntAct) [PMID 16429126]; RPS3 (IntAct) [PMID 16429126]; SGF29 (IntAct/BioGRID) [PMID 21734642]; SMC4 (IntAct) [PMID 10811823]; SSA1 (IntAct/BioGRID) [PMID 19536198, 26217697]; TAF1 (IntAct) [PMID 16429126, 21179020]; TAF5 (IntAct/BioGRID) [PMID 21734642]; TAF9 (IntAct) [PMID 21734642]; TOP1 (IntAct) [PMID 16429126].